CLDN12 (Homo sapiens): relations recorded in MSigDB transcription factor motif sets

CLDN12 has its expression controlled by AR; ESR1; ETS2; GABPA; GABPB2; MEF2A.